interleukin1induced
Homo sapiens, Harmonizome dataset GeneRIF Biological Term Annotations

Set type: biological term
Association: gene-biological term associations from literature-supported statements describing functions of genes
Measurement: association by literature curation

Genes (16):
LGALS1, COL4A2, IGF1R, ATF1, ITGB1, CCL2, MMP3, PTX3, IL1RAP, SRC, CCN2, TNC, STC2, INHBA, CXCL8, SERPINE1
